Organism: Rattus norvegicus
Source: Alliance of Genome Resources disease annotations
Evidence codes: IEA electronic annotation

Associated genes (1):
- Prop1 (PROP paired-like homeobox 1): implicated via orthology, IEA based on PROP1 (Hsa)

Disease: combined pituitary hormone deficiency 2
A combined pituitary hormone deficiency that has material basis in homozygous or compound heterozygous mutation in the PROP1 gene on chromosome 5q35.
Identifier: DOID:0061020
Synonyms: ateliotic dwarfism with hypogonadism; combined pituitary hormone deficiency type 2; CPHD2; Hanhart dwarfism; pituitary dwarfism III
Parent terms: is a autosomal recessive disease; is a combined pituitary hormone deficiency
